Compound: NIFURSOL
Species: Homo sapiens
Database: Probes & Drugs

Targets (5):
- CYP2C19 (cytochrome P450 family 2 subfamily C member 19): cellular pActivity 5.3
- KMT2A (lysine methyltransferase 2A): biochemical pActivity 4.55
- MEN1 (menin 1): biochemical pActivity 4.55
- TDP1 (tyrosyl-DNA phosphodiesterase 1): biochemical pActivity 4.4
- CYP2C9 (cytochrome P450 family 2 subfamily C member 9): cellular pActivity 5.16
